Transcription factor: E2F3 (E2F transcription factor 3)
Species: Homo sapiens
Database: ChEA3 tissue library, ovary
Content: genes co-expressed with the factor in samples of this tissue

Co-expressed genes (299):
RCC1, TMPO, SMIM13, BUB1, SYNCRIP, UBE2G1, NUP153, CRY1, CDK2, SUPT16H, RPA1, DBF4, CDC7, CTPS1, PPP1CC, EZH2, UNG, UBE2J1, DESI2, RANBP9, SPRTN, CS, C9orf40, SLC25A3, DUXAP9,
PRDM13, COCH, MBIP, AJUBA, RAD18, NCAPG2, TSR1, ABCE1, TTK, PRPF8, SNRNP48, NEMP1, RAD21, DUXAP8, RBM17, FUBP3, EXOSC9, PIP5K1A, CHRAC1, FBXO28, TASOR2, GTPBP4, GUF1, ZKSCAN8, SKA2,
DENR, DDX1, HNRNPF, OR4N4, C4orf46, RHOBTB3, PAFAH1B1, STMN1, NAA50, KHDRBS1, PRDM4, KIF11, MCM10, ZNF714, FABP5P7, SLC7A6, ZNF232, EIF3J, G3BP1, RP11-408P14.1, PRMT5, URB2, RFC4, SRP72, GRAMD2B,
MGME1, HNRNPAB, PM20D2, CCNA2, GABRA5, CCNB1IP1, PTPN11, MIS12, MSH2, ZNF22, TRIM58, RPL6, MRPL30, CATSPERZ, NOLC1, USP1, CFL2, DEGS1, HNRNPA1, ELOVL2, TMEM185B, OTOP2, PRC1, PPP2CA, AC171558.1,
LA16C-349E11.1, SASS6, BARHL2, MKRN2, SRPK1, RP11-566K19.11, BTBD1, LY6K, RPL5, TPX2, NPM1, NUDT21, EXO1, CSNK2A1, HSPB2, NUP54, CGAS, RBM3, HNRNPC, PARP1, PTGES3, DDX18, CHML, RAP1GAP2, PTK2,
SRSF1, PPME1, NLRP10, AHCTF1, FHL2, DDX21, GRPEL2, ARHGAP11A, NKX2-1, RPL41P2, CLIC4, LIMA1, LBR, PAICS, GTF2H3, PIGW, FH, DHX33, SCYL2, TEAD1, ECT2, MTF2, SELENOI, CNBP, AMOTL2,
TP53BP2, NT5C2, PICALM, NUSAP1, SPPL3, AKIRIN2, COX6A1P2, SLC6A15, ZNF664, ERCC3, UTP20, RMP64, PPP6C, UTP4, FANCI, GS1-184P14.2, NETO2, RP11-686D22.3, SCML2, GRSF1, PSMA2P3, MSL3B, RP11-34P1.2, NAP1L1, DHX15,
PGBD1, NOL7, NIPA2, WDR26, GINS4, SEPTIN10, KPNA3, YWHAE, TMEM263, PA2G4, LMNB1, RNF145, RAD51AP1, GINS3, PATL1, RP11-82H13.2, HSPA13, OR2T8, GNPNAT1, GNGT2, ERCC6L, ZBTB2, GALC, MCTS2, PRIM2,
PSME3, ANKRD20A10P, RANP1, NAE1, NDC1, ANKRD1, LIN9, AP000936.1, GTF3C4, MEX3C, LTV1, TOMM20, WRNIP1, RFC5, PCNA, NAA25, RBM24, IL18, RAN, USP14, DDIAS, SMG8, ASB7, SMARCD1, ACTR2,
NUP205, SLBP, NEFH, DARS2, HAUS6, METTL4, E2F6, DEK, RP11-654E17.2, TCP11, GKN1, YTHDF2, SEH1L, COA7, SOX1, GTF2A1, EXT1, YY2, MT-CO1, XAGE1B, CAPRIN1, FAM241B, PRR11, WDR82, LRPPRC,
CDC6, CKAP5, HMGN2P6, FOXM1, STEAP1B, YWHAZ, CTC-455F18.3, CDK1, METAP1, DLGAP5, RP11-163O19.8, XPO5, CNOT6, SNRPC, PCBP2, RPL23AP97, MAPRE1, SSRP1, SRSF9, NEFHP1, GLMN, FDX1P1, LARP4, RPL36AP15, DNA2,
CUL1, GDI2, UCHL1, YIPF6, VN1R82P, TSLIG3B, AC108463.2, KNSTRN, POLR2B, SFTA3, HNRNPR, MCM3, MCM4, RACGAP1, PSPC1P2, STIL, CDV3, RFC3, OSBPL11, SLC71A1, BLM, SLC25A32, ASAP1, TUBB
